# laminin-521 trimer

Organism: Sus scrofa
Source: Gene Ontology annotations
Aspect: cellular component
Evidence codes: IEA electronic annotation

A laminin complex composed of alpha5, beta2 and gamma1 polypeptide chains.

Genes annotated directly (2):
- LAMA5 (laminin subunit alpha 5): part of, IEA
- LAMC1 (laminin subunit gamma 1): part of, IEA

Identifier: GO:0043260
Synonyms: laminin-11 complex; laminin-521 complex
Parent terms: is a laminin trimer
